Qualitative abnormality of granulocyte
Homo sapiens, DisGeNET, all sources

UMLS: C0272183
Class: Disease or Syndrome

Score 0.3 or more (1):
- ACTB (actin beta)

Score below 0.1, mostly text-mined (21):
G6PC3, G6PC1, SLC37A4, HMOX1, C5AR1, DOCK2, ELK3, EPHB1, ESR1, GABPA, HIF1A, HMGB1, NFE2L2, GNE, RAC2, SLC6A2, SOD2, ADAM17, WDR1, MIR129-2, POTEF
